Organism: Homo sapiens
Source: Enrichr library GWAS Catalog 2025
Set type: genes mapped to variants associated with a trait
Resource: https://www.ebi.ac.uk/gwas

Genes (15):
- APOC2 (apolipoprotein C2)
- APOC4 (apolipoprotein C4)
- APOE (apolipoprotein E)
- BCAM (basal cell adhesion molecule (Lutheran blood group))
- BCL3 (BCL3 transcription coactivator)
- BIN1 (bridging integrator 1)
- CBLC (Cbl proto-oncogene C)
- CEACAM16 (CEA cell adhesion molecule 16, tectorial membrane component)
- CR1 (complement C3b/C4b receptor 1 (Knops blood group))
- KIR3DL2 (killer cell immunoglobulin like receptor, three Ig domains and long cytoplasmic tail 2)
- NECTIN2 (nectin cell adhesion molecule 2)
- PICALM (phosphatidylinositol binding clathrin assembly protein)
- PPP1R37 (protein phosphatase 1 regulatory subunit 37)
- TOMM40 (translocase of outer mitochondrial membrane 40)
- TRAPPC6A (trafficking protein particle complex subunit 6A)

Gene list: ALZHEIMERS DISEASE (ONSET BETWEEN AGES 58 AND 79)
